Kinase: BUB1B (BUB1 mitotic checkpoint serine/threonine kinase B)
Organism: Homo sapiens
Source: KEA3, prePPI library
Content: binding partners predicted by PrePPI

Interacting proteins (843):
AATF, ABI1, ABL1, ABL2, ADRB2, AGO2, AJUBA, AKT1, ALMS1, ANAPC1, ANAPC10, ANAPC13, ANAPC16, ANAPC2, ANAPC4, ANAPC5, ANAPC7, ANLN, ANP32E, AP1B1, AP2B1, AP3B1, AP4B1, APC, APP,
ARHGEF2, ARHGEF39, ARRB1, ARRB2, ASAP1, ASPM, ASZ1, ATM, ATR, ATRIP, AUNIP, AURKA, AURKB, AURKC, BABAM1, BAG2, BAG5, BARD1, BCAR1, BCOR, BIRC5, BLM, BMPR1A, BORA, BRCA1,
BRCA2, BRCC3, BRIP1, BRSK1, BTG3, BTK, BTRC, BUB1, BUB1B, BUB3, CABLES1, CABLES2, CAD, CALR, CAMKK2, CAND1, CASP2, CASP3, CASP8, CBL, CBX3, CBX5, CCDC18, CCDC34, CCNA1,
CCNA2, CCNB1, CCNB2, CCNB3, CCND1, CCND2, CCND3, CCNE1, CCNE2, CCNF, CCNG1, CCNG2, CCNK, CCNO, CCNT1, CCNY, CCNYL1, CCP110, CCT2, CD14, CD2AP, CD8A, CDC123, CDC16, CDC20,
CDC23, CDC25A, CDC25B, CDC25C, CDC26, CDC27, CDC37, CDC45, CDC5L, CDC6, CDC7, CDCA2, CDCA3, CDCA5, CDCA8, CDK1, CDK10, CDK11A, CDK11B, CDK13, CDK2, CDK3, CDK4, CDK5, CDK5R1,
CDK5R2, CDK6, CDK7, CDKL2, CDKN1A, CDKN2A, CDKN2B, CDKN2C, CDKN2D, CDKN3, CDT1, CENPA, CENPE, CENPF, CENPH, CENPO, CEP120, CEP192, CEP43, CEP55, CEP63, CEP72, CEP76, CERK, CETN2,
CHAF1A, CHAF1B, CHEK1, CHEK2, CHFR, CHUK, CILK1, CIT, CKAP2, CKAP5, CKS1B, CKS2, CLASP2, CLSPN, CLTC, CNTROB, COMMD4, COPB1, CPAP, CRK, CSE1L, CSK, CSNK1A1, CSNK1D, CSNK1E,
CSNK1G1, CSNK2A1, CSNK2A2, CTCF, CTNNB1, CTR9, CUL1, CUL3, CUL4A, DAPK3, DAXX, DBF4, DCAF13, DCAF4, DCAF7, DCLK2, DCLK3, DCTN2, DDB1, DDIAS, DDX11, DGKZ, DIAPH3, DLG1, DLGAP5,
DNAJC9, DNMBP, DNMT1, DNMT3B, DOCK7, DSCC1, DSN1, DTL, DYNC1H1, DYNC1LI1, DYNLT1, E2F1, E2F2, E2F7, E2F8, ECPAS, ECT2, EEF2, EGFR, EIF2AK1, EIF2AK2, EIF2AK3, EIF2AK4, EIF2B5, EIF3B,
EIF4A3, EIF4EBP1, ELAVL1, EML4, EP300, ERBB2, ERCC3, ERCC6L, ERCC8, ESPL1, EXO1, EZR, FAF1, FANCA, FANCD2, FANCG, FBXO31, FBXO45, FBXO5, FBXO6, FEM1A, FEM1B, FEN1, FKBP4, FLNA,
FOXM1, FOXO4, FOXRED2, FYN, FZR1, G2E3, GAB2, GANAB, GAS2L3, GAS7, GCLC, GCLM, GINS3, GINS4, GIPC1, GMNN, GNA11, GNA15, GNAI2, GNAI3, GNAL, GNAQ, GNAS, GNAZ, GNB1,
GPSM2, GRB2, GRK4, GRK5, GRK6, GSK3A, GSK3B, GTPBP4, GTSE1, H1-2, H1-5, H2AX, HACD3, HASPIN, HAUS1, HAUS2, HAUS3, HAUS4, HAUS5, HAUS6, HAUS7, HAUS8, HCLS1, HDAC1, HDAC2,
HDAC3, HDAC4, HDAC5, HDAC6, HDGF, HECTD1, HELLS, HMGB1, HMGB2, HMMR, HNRNPD, HNRNPR, HOMER1, HRAS, HSP90AA1, HSP90AB1, HSP90B1, HSPA4, HSPA5, HSPB1, HSPH1, HUS1, IBTK, IGF1R, IGF2BP1,
IGF2BP3, IKBKB, IKBKE, ILF3, ILK, INCENP, INPPL1, INSR, INTS13, INTS2, INTS3, IRAK1, IRAK2, IRAK3, ITCH, ITGB3BP, JAK2, KALRN, KAT2A, KAT2B, KATNB1, KDM1A, KHDRBS1, KIF11, KIF14,
KIF15, KIF18A, KIF18B, KIF20A, KIF20B, KIF22, KIF23, KIF24, KIF2A, KIF2C, KIF3C, KIF4A, KIF4B, KIFC1, KIT, KIZ, KNL1, KNTC1, KPNA2, LATS1, LATS2, LIG1, LIG4, LIMK1, LIMK2,
LMNB1, LRRK1, LRRK2, LYAR, LYN, MAD1L1, MAD2L1, MAD2L1BP, MAD2L2, MAP2K1, MAP2K6, MAP3K1, MAP3K10, MAP3K11, MAP3K12, MAP3K13, MAP3K2, MAP3K20, MAP3K21, MAP3K3, MAP3K4, MAP3K5, MAP3K6, MAP3K7, MAP3K8,
MAP3K9, MAP4K1, MAP4K4, MAP4K5, MAPK1, MAPK12, MAPK15, MAPK6, MAPKAPK5, MAPRE1, MARK1, MARK2, MARK3, MARK4, MASTL, MATK, MCM2, MCM3, MDC1, MDM2, MDM4, MED4, MELK, MEN1, MIB1,
MIS12, MIS18A, MIS18BP1, MKI67, MLH1, MMS19, MNAT1, MND1, MPHOSPH9, MRE11, MSH2, MSH6, MTBP, MTOR, MTREX, MXI1, MYC, MYH9, MYLK2, NABP2, NAE1, NASP, NBN, NCAPD2, NCAPD3,
NCAPG, NCAPG2, NCAPH, NCBP1, NCK1, NCOR1, NDC80, NDE1, NDUFA9, NEDD1, NEDD4, NEFH, NEK1, NEK11, NEK2, NEK3, NEK4, NEK6, NEK9, NF2, NFKB1, NFKBIA, NFKBID, NHEJ1, NIM1K,
NOLC1, NOTCH1, NPM1, NRBP1, NSL1, NUAK1, NUAK2, NUB1, NUF2, NUP205, NUP37, NUP43, NUP93, NUSAP1, OFD1, OIP5, ORC6, OXSR1, PA2G4, PAFAH1B1, PAICS, PAK1, PAK2, PAK4, PAN2,
PARP1, PASK, PAXIP1, PBK, PCBP2, PCNA, PCNT, PDCD6IP, PDGFRB, PDPK1, PES1, PFAS, PHIP, PHKG2, PIF1, PIK3C2A, PIK3CB, PIK3CG, PIK3R4, PIM1, PIMREG, PIN1, PKM, PKMYT1, PKN1,
PKN2, PKN3, PLK1, PLK3, PLK4, PLS3, PMF1, PML, PNMA2, POC1A, POLA1, POLA2, POLE, POLQ, PPM1G, PPP1CA, PPP1CC, PPP2CA, PPP2R1A, PPP2R5C, PPP4R3A, PRC1, PRKAA1, PRKAB1, PRKACA,
PRKACB, PRKAR1B, PRKAR2A, PRKAR2B, PRKCA, PRKCB, PRKCD, PRKCE, PRKCG, PRKCI, PRKCQ, PRKCSH, PRKCZ, PRKD1, PRKD2, PRKD3, PRKDC, PRKG1, PRKG2, PRMT5, PRP4K, PRR11, PSKH1, PSKH2, PSMA1,
PSMA2, PSMA3, PSMA4, PSMA5, PSMA6, PSMA7, PSMB1, PSMB2, PSMB3, PSMB4, PSMB5, PSMB6, PSMB7, PSMC1, PSMC2, PSMC3, PSMC3IP, PSMC4, PSMC5, PSMC6, PSMD1, PSMD10, PSMD11, PSMD12, PSMD13,
PSMD14, PSMD2, PSMD3, PSMD4, PSMD5, PSMD6, PSMD7, PSMD9, PSME2, PSME3, PSMG2, PSRC1, PTAFR, PTK2, PTPA, PTPN11, PTTG1, RACGAP1, RAD1, RAD17, RAD18, RAD21, RAD23A, RAD23B, RAD50,
RAD51, RAD54B, RAD54L, RAD9A, RAE1, RAF1, RAN, RANBP9, RAPGEF3, RASA1, RB1, RBBP4, RBBP8, RBL1, RBM38, RBX1, RCC1, RCC2, RFC4, RFWD3, RINT1, RIOK1, RIPK1, RIPK2, RIPK3,
RNASEH2A, RNF168, RNF4, RNF5, ROCK1, ROCK2, RPA1, RPA2, RPL24, RPL27A, RPL39, RPS27L, RPS3, RPS6, RPS6KA1, RPS6KB1, RPS6KB2, RPS6KC1, RUVBL1, SAC3D1, SACK1D, SAE1, SART1, SASS6, SCYL2,
SCYL3, SEC61B, SEH1L, SET, SFN, SGO1, SGO2, SH2B2, SHC1, SIK1, SIK2, SIRT2, SKA1, SKA2, SKA3, SKP1, SKP2, SLA2, SLBP, SLC25A24, SLF1, SMAD3, SMAD4, SMAD6, SMAD7,
SMARCA4, SMC1A, SMC2, SMC3, SMC4, SMURF1, SNCA, SNCG, SNW1, SOCS1, SOCS3, SOX2, SPAG5, SPC24, SPC25, SPDL1, SQSTM1, SRC, SRP9, SRPK1, SRPK2, SS18, STAT1, STAT3, STAT5A,
STAT5B, STK11, STK17B, STK25, STK26, STK3, STK32C, STK36, STK4, STMN1, STUB1, SUMO1, SUMO2, SUN2, SUV39H1, SUV39H2, SUZ12, SYK, TACC3, TAP2, TARS1, TBC1D31, TBL1X, TBL1XR1, TBL3,
TCF3, TDP1, TERF1, TFAP4, TGFB1, TGFBR1, TICRR, TIMELESS, TIPIN, TIPRL, TMPO, TNK2, TNKS, TONSL, TOP2A, TP53, TP53BP2, TP73, TPR, TPX2, TRAF2, TRAF6, TRIAP1, TRIB1, TRIB2,
TRIB3, TRIM28, TRIM33, TRIP13, TRRAP, TSC1, TSSK1B, TSSK2, TSSK3, TSSK4, TSSK6, TTK, TUBA1B, TUBA1C, TUBB, TUBB4B, TUBG1, TUBGCP3, TYMS, UBA2, UBC, UBD, UBE2C, UBE2E1, UBE2I,
UBE2L3, UBE2N, UBE2S, UBE2T, UBQLN1, UBR5, UBXN1, UCHL5, UGP2, UHMK1, UIMC1, ULK1, ULK4, UQCC2, USP1, USP10, USP28, USP39, USP4, USP7, VCP, VRK1, VRK3, WDR48, WDR5,
WDR62, WDR76, WEE1, WNK2, WNT9A, XPO1, XRCC2, XRCC4, YWHAB, YWHAE, YWHAG, YWHAH, YWHAQ, YWHAZ, ZFC3H1, ZW10, ZWILCH, ZWINT
